microRNA set: activin binding (GO:0048185)
Species: Homo sapiens
Database: miEAA, GO Annotations indirect mature

microRNAs (483):
hsa-let-7a-3p, hsa-miR-153-3p, hsa-miR-3121-3p, hsa-miR-300, hsa-miR-4451, hsa-miR-486-3p, hsa-miR-4314, hsa-miR-6809-5p, hsa-miR-4271, hsa-miR-181b-5p, hsa-miR-6872-3p, hsa-miR-374b-5p, hsa-miR-616-5p, hsa-miR-4714-3p, hsa-miR-7113-5p, hsa-miR-1468-3p, hsa-miR-548c-3p, hsa-miR-3664-3p, hsa-miR-196a-5p, hsa-miR-6764-5p, hsa-miR-3680-3p, hsa-miR-548ah-5p, hsa-miR-1224-5p, hsa-miR-4709-3p, hsa-miR-329-5p,
hsa-miR-603, hsa-miR-6816-5p, hsa-miR-203a-3p, hsa-miR-519c-3p, hsa-miR-518b, hsa-miR-1304-5p, hsa-miR-513c-3p, hsa-miR-6875-3p, hsa-miR-4270, hsa-miR-4316, hsa-miR-4479, hsa-miR-595, hsa-miR-3180, hsa-miR-8063, hsa-miR-92a-3p, hsa-miR-449c-5p, hsa-miR-6724-5p, hsa-miR-4789-3p, hsa-miR-3978, hsa-miR-142-3p, hsa-miR-6817-3p, hsa-miR-552-5p, hsa-miR-7159-5p, hsa-miR-4775, hsa-miR-409-3p,
hsa-miR-448, hsa-miR-574-5p, hsa-miR-526b-3p, hsa-miR-4799-5p, hsa-miR-6873-3p, hsa-miR-181a-5p, hsa-miR-148a-3p, hsa-miR-98-5p, hsa-miR-134-3p, hsa-miR-375-3p, hsa-miR-4668-5p, hsa-miR-4514, hsa-miR-1276, hsa-miR-8485, hsa-miR-6846-5p, hsa-miR-770-5p, hsa-miR-3616-5p, hsa-miR-370-3p, hsa-miR-3685, hsa-miR-644a, hsa-miR-520a-3p, hsa-miR-5681a, hsa-miR-6802-5p, hsa-miR-519e-5p, hsa-miR-7975,
hsa-miR-100-5p, hsa-miR-4725-3p, hsa-miR-511-3p, hsa-miR-766-5p, hsa-miR-543, hsa-miR-5582-3p, hsa-miR-1910-3p, hsa-miR-1343-3p, hsa-miR-6818-5p, hsa-miR-3156-5p, hsa-miR-16-5p, hsa-miR-548ba, hsa-miR-5088-3p, hsa-miR-548u, hsa-miR-1237-5p, hsa-miR-26a-5p, hsa-miR-507, hsa-miR-3714, hsa-miR-6808-5p, hsa-miR-488-3p, hsa-miR-4748, hsa-miR-4486, hsa-miR-450b-5p, hsa-miR-4326, hsa-miR-3200-5p,
hsa-miR-3916, hsa-miR-4441, hsa-miR-6860, hsa-miR-342-5p, hsa-miR-557, hsa-miR-6770-5p, hsa-miR-3150b-3p, hsa-miR-573, hsa-miR-1250-3p, hsa-miR-23b-3p, hsa-miR-3666, hsa-miR-5590-3p, hsa-miR-25-5p, hsa-miR-365a-3p, hsa-miR-185-5p, hsa-miR-4464, hsa-miR-6830-5p, hsa-miR-6789-5p, hsa-miR-1277-5p, hsa-miR-204-5p, hsa-miR-122-5p, hsa-miR-34a-5p, hsa-miR-4310, hsa-miR-5688, hsa-miR-199a-5p,
hsa-miR-95-5p, hsa-miR-6509-5p, hsa-miR-3973, hsa-miR-383-3p, hsa-miR-583, hsa-miR-374b-3p, hsa-miR-3153, hsa-let-7b-5p, hsa-miR-93-5p, hsa-miR-338-3p, hsa-miR-371b-5p, hsa-miR-544a, hsa-miR-889-3p, hsa-miR-3180-3p, hsa-miR-3196, hsa-miR-561-5p, hsa-miR-6743-5p, hsa-miR-4688, hsa-miR-5571-5p, hsa-miR-6838-5p, hsa-miR-6501-3p, hsa-miR-5197-3p, hsa-miR-548az-3p, hsa-miR-211-5p, hsa-miR-4763-3p,
hsa-miR-627-3p, hsa-miR-23b-5p, hsa-miR-363-3p, hsa-miR-204-3p, hsa-miR-335-5p, hsa-miR-192-5p, hsa-miR-1972, hsa-miR-140-3p, hsa-miR-4756-5p, hsa-miR-7156-3p, hsa-miR-424-5p, hsa-miR-196b-5p, hsa-miR-6722-3p, hsa-miR-4287, hsa-miR-503-5p, hsa-miR-15b-5p, hsa-miR-6893-5p, hsa-miR-454-3p, hsa-miR-373-3p, hsa-miR-606, hsa-miR-1827, hsa-miR-4795-5p, hsa-miR-342-3p, hsa-miR-379-5p, hsa-miR-7114-5p,
hsa-miR-5003-3p, hsa-miR-561-3p, hsa-miR-506-3p, hsa-miR-7157-5p, hsa-miR-1185-1-3p, hsa-miR-6742-3p, hsa-miR-1909-3p, hsa-miR-107, hsa-miR-301b-3p, hsa-miR-4264, hsa-miR-505-3p, hsa-let-7d-5p, hsa-miR-612, hsa-miR-6795-3p, hsa-miR-151a-5p, hsa-miR-3681-3p, hsa-miR-126-3p, hsa-miR-3927-3p, hsa-miR-630, hsa-miR-181d-5p, hsa-miR-6134, hsa-miR-5004-5p, hsa-miR-372-3p, hsa-miR-4649-3p, hsa-miR-7161-5p,
hsa-miR-27b-3p, hsa-miR-4690-5p, hsa-miR-590-5p, hsa-miR-381-3p, hsa-miR-7108-5p, hsa-miR-519d-3p, hsa-miR-6888-3p, hsa-miR-20b-5p, hsa-miR-4697-5p, hsa-miR-98-3p, hsa-miR-29b-1-5p, hsa-miR-433-3p, hsa-miR-548f-5p, hsa-miR-3609, hsa-miR-570-3p, hsa-miR-670-3p, hsa-miR-10a-5p, hsa-miR-128-1-5p, hsa-miR-20a-5p, hsa-miR-3065-5p, hsa-miR-141-3p, hsa-miR-6835-3p, hsa-miR-145-5p, hsa-miR-4646-5p, hsa-miR-510-5p,
hsa-miR-520g-3p, hsa-miR-6864-3p, hsa-miR-6733-5p, hsa-miR-7106-5p, hsa-miR-197-3p, hsa-miR-6754-5p, hsa-miR-4724-5p, hsa-miR-1200, hsa-miR-200c-3p, hsa-miR-6800-5p, hsa-miR-548e-3p, hsa-miR-4692, hsa-miR-4433a-3p, hsa-miR-372-5p, hsa-miR-1185-2-3p, hsa-miR-6777-3p, hsa-miR-3672, hsa-miR-4438, hsa-miR-27a-3p, hsa-miR-4488, hsa-miR-296-5p, hsa-miR-5787, hsa-miR-610, hsa-miR-3606-3p, hsa-miR-301a-3p,
hsa-miR-195-5p, hsa-miR-137-3p, hsa-let-7f-1-3p, hsa-miR-6813-5p, hsa-miR-19b-3p, hsa-miR-182-5p, hsa-miR-7110-3p, hsa-miR-655-3p, hsa-miR-518f-3p, hsa-miR-6749-3p, hsa-miR-320a-3p, hsa-miR-455-3p, hsa-miR-4753-5p, hsa-miR-5047, hsa-miR-515-5p, hsa-miR-33a-3p, hsa-miR-646, hsa-miR-518c-3p, hsa-miR-6780b-5p, hsa-miR-9-5p, hsa-miR-4781-5p, hsa-let-7b-3p, hsa-miR-302b-3p, hsa-miR-373-5p, hsa-miR-6783-3p,
hsa-miR-5689, hsa-let-7g-5p, hsa-miR-6758-3p, hsa-miR-3910, hsa-miR-6887-3p, hsa-miR-4699-3p, hsa-miR-576-5p, hsa-miR-106a-3p, hsa-miR-148b-3p, hsa-miR-6840-3p, hsa-miR-186-5p, hsa-miR-548aj-5p, hsa-miR-490-3p, hsa-miR-4311, hsa-miR-548x-5p, hsa-miR-582-5p, hsa-miR-6739-5p, hsa-miR-4480, hsa-miR-939-3p, hsa-miR-4751, hsa-miR-142-5p, hsa-miR-548ai, hsa-miR-7977, hsa-miR-151b, hsa-miR-4266,
hsa-miR-944, hsa-miR-4496, hsa-miR-221-3p, hsa-miR-3667-3p, hsa-miR-6881-3p, hsa-miR-3127-3p, hsa-miR-18a-5p, hsa-miR-495-3p, hsa-miR-410-3p, hsa-miR-1228-5p, hsa-miR-1244, hsa-miR-6773-5p, hsa-miR-130a-3p, hsa-miR-6783-5p, hsa-miR-551b-5p, hsa-miR-217-5p, hsa-miR-942-5p, hsa-miR-128-2-5p, hsa-miR-4263, hsa-miR-548ag, hsa-miR-7854-3p, hsa-miR-7151-3p, hsa-miR-302d-3p, hsa-miR-6890-3p, hsa-miR-567,
hsa-miR-376c-3p, hsa-miR-124-3p, hsa-miR-449a, hsa-miR-4779, hsa-miR-34b-5p, hsa-miR-369-3p, hsa-miR-4643, hsa-miR-505-5p, hsa-miR-4666a-3p, hsa-miR-6831-5p, hsa-miR-4262, hsa-miR-4739, hsa-miR-5189-5p, hsa-miR-3529-5p, hsa-miR-190a-3p, hsa-miR-17-5p, hsa-miR-24-3p, hsa-miR-513a-3p, hsa-miR-376a-3p, hsa-miR-4282, hsa-miR-658, hsa-miR-4261, hsa-miR-302c-5p, hsa-miR-3125, hsa-miR-4768-3p,
hsa-miR-4761-5p, hsa-miR-5011-5p, hsa-miR-765, hsa-miR-6832-5p, hsa-miR-940, hsa-miR-5571-3p, hsa-miR-129-5p, hsa-miR-4324, hsa-miR-548f-3p, hsa-miR-4726-3p, hsa-miR-451b, hsa-miR-449b-5p, hsa-miR-6721-5p, hsa-miR-497-5p, hsa-miR-4732-5p, hsa-miR-361-3p, hsa-miR-1283, hsa-miR-1301-3p, hsa-miR-518d-3p, hsa-miR-147a, hsa-miR-135b-5p, hsa-miR-128-3p, hsa-miR-548ar-3p, hsa-miR-2054, hsa-miR-4295,
hsa-miR-92b-3p, hsa-miR-6856-5p, hsa-miR-5087, hsa-miR-101-3p, hsa-miR-215-5p, hsa-miR-548a-3p, hsa-miR-3120-5p, hsa-miR-4524b-5p, hsa-miR-140-5p, hsa-miR-519a-3p, hsa-miR-4659b-3p, hsa-miR-6735-3p, hsa-miR-1207-5p, hsa-miR-873-3p, hsa-let-7f-5p, hsa-miR-3187-5p, hsa-miR-103a-3p, hsa-miR-181c-5p, hsa-miR-106a-5p, hsa-miR-3133, hsa-miR-2682-5p, hsa-miR-7849-3p, hsa-miR-6085, hsa-miR-6756-3p, hsa-miR-25-3p,
hsa-miR-4712-5p, hsa-miR-216a-3p, hsa-miR-1321, hsa-miR-4695-5p, hsa-miR-593-5p, hsa-miR-466, hsa-miR-6867-5p, hsa-miR-548g-5p, hsa-miR-663b, hsa-miR-5692b, hsa-miR-4731-5p, hsa-miR-6848-5p, hsa-miR-4784, hsa-miR-4659a-3p, hsa-miR-106b-5p, hsa-miR-218-5p, hsa-miR-6780a-3p, hsa-miR-216a-5p, hsa-miR-6778-3p, hsa-miR-26b-5p, hsa-miR-6823-5p, hsa-miR-518a-3p, hsa-miR-637, hsa-let-7f-2-3p, hsa-miR-544b,
hsa-miR-6516-5p, hsa-miR-545-5p, hsa-miR-3925-5p, hsa-miR-8083, hsa-miR-7160-5p, hsa-miR-2278, hsa-miR-1207-3p, hsa-miR-7-5p, hsa-miR-6806-5p, hsa-miR-32-5p, hsa-miR-1910-5p, hsa-miR-7162-3p, hsa-miR-519b-3p, hsa-miR-1915-3p, hsa-miR-384, hsa-miR-1285-3p, hsa-miR-5692c, hsa-miR-577, hsa-miR-378g, hsa-miR-548aw, hsa-miR-4796-3p, hsa-miR-202-5p, hsa-miR-6758-5p, hsa-miR-4671-3p, hsa-let-7a-5p,
hsa-miR-4685-3p, hsa-miR-504-5p, hsa-miR-4768-5p, hsa-miR-4650-5p, hsa-miR-6077, hsa-miR-374a-5p, hsa-miR-15a-5p, hsa-miR-19a-3p, hsa-miR-130b-3p, hsa-miR-6833-3p, hsa-miR-34c-5p, hsa-let-7c-5p, hsa-miR-4524a-5p, hsa-miR-6511a-5p, hsa-miR-371a-5p, hsa-miR-541-5p, hsa-miR-1253, hsa-miR-210-3p, hsa-miR-6852-5p, hsa-miR-10b-5p, hsa-miR-6080, hsa-miR-6877-5p, hsa-miR-21-5p, hsa-miR-194-5p, hsa-miR-367-3p,
hsa-miR-4684-5p, hsa-miR-297, hsa-miR-545-3p, hsa-miR-6826-3p, hsa-miR-6859-5p, hsa-miR-4505, hsa-miR-570-5p, hsa-miR-4638-3p
